Organism: Macaca mulatta
Source: Gene Ontology annotations
Aspect: biological process
Evidence codes: IEA electronic annotation

Genes annotated directly (1):
- THEMIS (thymocyte selection associated): involved in, IEA

Further genes annotated to more specific terms (4):
- AIRE (autoimmune regulator)
- CCR7 (C-C motif chemokine receptor 7)
- GLI3 (GLI family zinc finger 3)
- SHH (sonic hedgehog signaling molecule)

GO term: negative T cell selection
The process of elimination of immature T cells which react strongly with self-antigens.
Identifier: GO:0043383
Synonyms: negative T lymphocyte selection; negative T-cell selection; negative T-lymphocyte selection
Parent terms: is a T cell selection
Child terms with annotated genes: negative thymic T cell selection (4)
